# BLOC-2 complex

Organism: Gallus gallus
Source: Gene Ontology annotations
Aspect: cellular component
Evidence codes: IBA biological aspect of ancestor; IEA electronic annotation

A protein complex required for the biogenesis of specialized organelles of the endosomal-lysosomal system, such as melanosomes and platelet dense granules. The human complex contains the Hps3, Hps5, and Hps6 proteins; the mouse complex contains ru2 and ru.

Genes annotated directly (3):
- HPS3 (HPS3, biogenesis of lysosomal organelles complex 2 subunit 1): part of, IBA; IEA
- HPS5 (HPS5 biogenesis of lysosomal organelles complex 2 subunit 2): part of, IEA
- HPS6 (HPS6, biogenesis of lysosomal organelles complex 2 subunit 3): part of, IBA; IEA

Identifier: GO:0031084
Parent terms: is a BLOC complex
